Organism: Homo sapiens
Source: Enrichr library Orphanet Augmented 2021
Set type: genes associated with a disease
Resource: http://www.orphadata.org/

Genes (101):
RAB8B, OSBPL8, SELENOT, FNIP1, SNAP23, GNS, WASHC4, SH3GLB1, ATP6V1C1, LY96, STXBP3, TMX3, LACTB, TMED5, CTBS, EIF5A2, RRAGC, TSNAX, MOSPD2, TMEM9B, FBXL3, PNPLA8, CNEP1R1, ACTR10, GLIPR1,
TMBIM4, RAB29, ACTR3, RIT1, GOLT1B, MFSD1, TANK, VAMP4, BROX, YIPF5, OSTM1, LIMS1, CSGALNACT2, ATP6V0E1, FGFR1OP2, SLC30A7, SOAT1, AP1S2, ATP6AP2, RSU1, JKAMP, VPS37A, MTMR6, VPS26C, NEK7,
ASAH1, RNFT1, SAMTOR, RNF13, SLC35A5, BNIP2, POLK, TMEM50A, CPQ, CREBL2, COQ10B, RP2, BLZF1, SHOC2, SERINC3, STK17A, ACAP2, LEPROT, TBC1D23, SEC22B, ADAM10, LAMP2, VPS4B, ATP6V1B2, TOR1AIP1,
RAP1B, ARPC5, ABHD13, UEVLD, TM2D1, STX7, MORC3, ARSB, RAB18, SGTB, STAM2, CCDC126, SERINC1, UBE2W, CAPZA2, PPP2R3C, CCPG1, ARL8B, LYSMD3, CDC50A, RNF14, SPPL2A, ARL6IP5, TMEM167B, HPS5,
SDCBP

Set: Infantile osteopetrosis with neuroaxonal dysplasia ORPHA:85179
